# medial amygdaloid nucleus

Organism: Mus musculus
Source: Alliance of Genome Resources curated wild-type expression
Aspect: anatomical structure

Genes expressed here (45):
- Slc17a5 (solute carrier family 17 (anion/sugar transporter), member 5): (TS28, immunohistochemistry) PMID:16023578
- Peg3 (paternally expressed 3): (TS28, knock-in reporter) PMID:10195900
- Gzmk (granzyme K): (TS28, RNA in situ) PMID:10407175
- Epha5 (Eph receptor A5): (TS27, knock-in reporter) PMID:19326470; (TS28, knock-in reporter) PMID:19326470
- Auts2 (autism susceptibility candidate 2): (TS28, RNA in situ) PMID:35065713
- Col25a1 (collagen, type XXV, alpha 1): (TS28, RNA in situ) PMID:35065713
- Lsamp (limbic system-associated membrane protein): (TS28, RNA in situ) PMID:24633737
- Erbb4 (erb-b2 receptor tyrosine kinase 4): (TS28, RNA in situ) PMID:25071457
- Foxo6 (forkhead box O6): (TS28, RNA in situ) PMID:12857750
- Calb2 (calbindin 2): (TS28, immunohistochemistry) PMID:18331873
- Gnao1 (guanine nucleotide binding protein, alpha O): (TS28, immunohistochemistry) PMID:18729205
- Elmo1 (engulfment and cell motility 1): (TS28, RNA in situ) PMID:31521773
- Cyp19a1 (cytochrome P450, family 19, subfamily a, polypeptide 1): (TS28, knock-in reporter) PMID:25620703
- Fos (Fos proto-oncogene, AP-1 transcription factor subunit): (TS27, immunohistochemistry) PMID:33504846
- Bst1 (bone marrow stromal cell antigen 1): (TS28, immunohistochemistry) PMID:28340569
- Rorb (RAR-related orphan receptor beta): (TS28, RNA in situ) PMID:14966198
- Nos1 (nitric oxide synthase 1, neuronal): (TS28, immunohistochemistry) PMID:18331873; (TS28, immunohistochemistry) PMID:24723342; 1 more
- Gprin1 (G protein-regulated inducer of neurite outgrowth 1): (TS28, RNA in situ) PMID:18729205; (TS28, immunohistochemistry) PMID:18729205
- Herc2 (HECT and RLD domain containing E3 ubiquitin protein ligase 2): (TS28, knock-in reporter) PMID:27528230
- Ahi1 (Abelson helper integration site 1): (TS28, immunohistochemistry) PMID:18785627
- Pcdh17 (protocadherin 17): (TS28, knock-in reporter) PMID:25199687
- Pgr15l (G protein-coupled receptor 15-like): (TS28, RNA in situ) PMID:35065713
- Slc17a6 (solute carrier family 17 (sodium-dependent inorganic phosphate cotransporter), member 6): (TS28, immunohistochemistry) PMID:18331873
- Rxfp3 (relaxin family peptide receptor 3): (TS28, RNA in situ) PMID:15351514
- Cckar (cholecystokinin A receptor): (TS28, RNA in situ) PMID:35065713
- Gad1 (glutamate decarboxylase 1): (TS28, knock-in reporter) PMID:20529129; (TS28, knock-in reporter) PMID:25620703
- Rtl1 (retrotransposon Gaglike 1): (TS27, immunohistochemistry) PMID:33484574
- Elmo3 (engulfment and cell motility 3): (TS28, RNA in situ) PMID:31521773
- Esr1 (estrogen receptor 1 (alpha)): (TS28, RNA in situ) PMID:35065713
- Gpr26 (G protein-coupled receptor 26): (TS28, RNA in situ) PMID:17363172
- Med1 (mediator complex subunit 1): (TS28, RNA in situ) PMID:12270043
- Dmrtb1 (DMRT-like family B with proline-rich C-terminal, 1): (TS28, RNA in situ) PMID:41630050
- Plxna1 (plexin A1): (TS27, RNA in situ) PMID:11241833
- Plxna3 (plexin A3): (TS27, RNA in situ) PMID:11241833
- Npy (neuropeptide Y): (TS28, RNA in situ) PMID:35065713; (TS27, immunohistochemistry) PMID:19177517; 1 more
- Sox5 (SRY (sex determining region Y)-box 5): (TS28, RNA in situ) PMID:35065713
- Esr2 (estrogen receptor 2 (beta)): (TS28, RNA in situ) PMID:41630050
- Calb1 (calbindin 1): (TS28, immunohistochemistry) PMID:18331873
- Rora (RAR-related orphan receptor alpha): (TS28, immunohistochemistry) PMID:14966198
- Wfs1 (wolframin ER transmembrane glycoprotein): (TS28, RNA in situ) PMID:24694561; (TS27, RNA in situ) PMID:24694561
- Sst (somatostatin): (TS27, immunohistochemistry) PMID:19177517; (TS28, immunohistochemistry) PMID:19177517
- Fam3c (FAM3 metabolism regulating signaling molecule C): (TS28, immunohistochemistry) PMID:27256505
- Adam11 (a disintegrin and metallopeptidase domain 11): (TS28, RNA in situ) PMID:12088751
- Bsg (basigin): (TS28, RNA in situ) PMID:9572580
- Elmo2 (engulfment and cell motility 2): (TS28, RNA in situ) PMID:31521773

Identifier: EMAPA:35543
Parent terms: is a amygdaloid nucleus; part of amygdala
